Gene set: regulation of excretion
Species: Homo sapiens
Database: Harmonizome dataset GO Biological Process Annotations 2015
Description: Any process that modulates the frequency, rate, or extent of excretion, the elimination by an organism of the waste products that arise as a result of metabolic activity. (Gene Ontology, GO_0044062)
Link: http://amigo.geneontology.org/amigo/term/GO:0044062
Set type: biological process

Genes (25):
- ADORA1 (adenosine A1 receptor)
- AGT (angiotensinogen)
- AGTR1 (angiotensin II receptor type 1)
- AGTR2 (angiotensin II receptor type 2)
- AVP (arginine vasopressin)
- AVPR1A (arginine vasopressin receptor 1A)
- AVPR2 (arginine vasopressin receptor 2)
- COMT (catechol-O-methyltransferase)
- CORIN (corin, serine peptidase)
- DRD2 (dopamine receptor D2)
- DRD3 (dopamine receptor D3)
- EDN1 (endothelin 1)
- EDNRB (endothelin receptor type B)
- KNG1 (kininogen 1)
- NHERF1 (NHERF family PDZ scaffold protein 1)
- NPHS1 (NPHS1 adhesion molecule, nephrin)
- NPPB (natriuretic peptide B)
- NPR1 (natriuretic peptide receptor 1)
- OXT (oxytocin/neurophysin I prepropeptide)
- SPX (spexin hormone)
- STC1 (stanniocalcin 1)
- TAC1 (tachykinin precursor 1)
- TACR1 (tachykinin receptor 1)
- UTS2 (urotensin 2)
- UTS2R (urotensin 2 receptor)
